Organism: Rattus norvegicus
Source: miEAA, KEGG mature

microRNAs (7):
rno-miR-1-3p, rno-let-7a-5p, rno-miR-155-5p, rno-miR-141-3p, rno-miR-133a-5p, rno-miR-181d-3p, rno-miR-290

microRNA set: Vascular smooth muscle contraction
